# Bleeding disorder due to CalDAG-GEFI deficiency

Organism: Homo sapiens
Source: Orphanet rare diseases and associated genes

Bleeding disorder due to CalDAG-GEFI deficiency is a rare hematologic disease due to defective platelet function and characterized by mucocutaneous bleeding starting in infancy (around 18 months of age), presenting with prolonged and severe epistaxis, hematomas and bleeding after tooth extraction. Massive menorrhagia and chronic anemia have also been reported.

Associated genes (1):
- RASGRP2 (RAS guanyl releasing protein 2): disease-causing germline mutation(s), PMID:24958846

Identifier: ORPHA:420566
Parent terms: is a Rare hemorrhagic disorder due to a qualitative platelet defect
